# RPS6KL1 (ribosomal protein S6 kinase like 1)

Organism: Homo sapiens
Source: KEA3, STRING library
Content: functional partners from STRING

Associated proteins (137):
- S100B (S100 calcium binding protein B)
- TUBB6 (tubulin beta 6 class V)
- PNO1 (partner of NOB1 homolog)
- GRIN1 (glutamate ionotropic receptor NMDA type subunit 1)
- S100A3 (S100 calcium binding protein A3)
- A1BG-AS1 (A1BG antisense RNA 1)
- YLPM1 (YLP motif containing 1)
- IDNK (IDNK gluconokinase)
- PROX2 (prospero homeobox 2)
- GNG8 (G protein subunit gamma 8)
- FBXO5 (F-box protein 5)
- LMNTD2 (lamin tail domain containing 2)
- MAPK3 (mitogen-activated protein kinase 3)
- ZBTB46 (zinc finger and BTB domain containing 46)
- SBK3 (SH3 domain binding kinase family member 3)
- PIK3CD (phosphatidylinositol-4,5-bisphosphate 3-kinase catalytic subunit delta)
- KCNA1 (potassium voltage-gated channel subfamily A member 1)
- RUBCN (rubicon autophagy regulator)
- ADK (adenosine kinase)
- MSL1 (MSL complex subunit 1)
- KCNJ15 (potassium inwardly rectifying channel subfamily J member 15)
- RUFY3 (RUN and FYVE domain containing 3)
- TSC1 (TSC complex subunit 1)
- PRKCZ (protein kinase C zeta)
- PSRC1 (proline and serine rich coiled-coil 1)
- RANBP2 (RAN binding protein 2)
- UBE2M (ubiquitin conjugating enzyme E2 M)
- S100P (S100 calcium binding protein P)
- MAPK15 (mitogen-activated protein kinase 15)
- RHEB (Ras homolog, mTORC1 binding)
- PI4KA (phosphatidylinositol 4-kinase alpha)
- CLDN23 (claudin 23)
- IRAK3 (interleukin 1 receptor associated kinase 3)
- DIRAS2 (DIRAS family GTPase 2)
- GNB1L (G protein subunit beta 1 like)
- RAB33B (RAB33B, member RAS oncogene family)
- MSL2 (MSL complex subunit 2)
- LMNA (lamin A/C)
- RPS6KA5 (ribosomal protein S6 kinase A5)
- ANXA6 (annexin A6)
- ITGA7 (integrin subunit alpha 7)
- MARCKSL1 (MARCKS like 1)
- UTP14A (UTP14A small subunit processome component)
- ACVR1C (activin A receptor type 1C)
- ESS2 (ess-2 spliceosome associated protein)
- ANXA13 (annexin A13)
- RUFY1 (RUN and FYVE domain containing 1)
- FCF1 (FCF1 rRNA-processing protein)
- ACVR2B (activin A receptor type 2B)
- RPGR (retinitis pigmentosa GTPase regulator)
- CSNK2A1 (casein kinase 2 alpha 1)
- MAPK11 (mitogen-activated protein kinase 11)
- ZBTB2 (zinc finger and BTB domain containing 2)
- MYO1B (myosin IB)
- LMNTD1 (lamin tail domain containing 1)
- RUFY2 (RUN and FYVE domain containing 2)
- ANXA2 (annexin A2)
- DCAF12L2 (DDB1 and CUL4 associated factor 12 like 2)
- GLT1D1 (glycosyltransferase 1 domain containing 1)
- MAPK12 (mitogen-activated protein kinase 12)
- ADGRD1 (adhesion G protein-coupled receptor D1)
- PDPK1 (3-phosphoinositide dependent protein kinase 1)
- PCSK2 (proprotein convertase subtilisin/kexin type 2)
- PTPRD (protein tyrosine phosphatase receptor type D)
- ANXA10 (annexin A10)
- CSNK2A2 (casein kinase 2 alpha 2)
- RUNDC3A (RUN domain containing 3A)
- ANXA5 (annexin A5)
- GP2 (glycoprotein 2)
- TRIM42 (tripartite motif containing 42)
- STK24 (serine/threonine kinase 24)
- TCEAL9 (transcription elongation factor A like 9)
- VIM (vimentin)
- ANXA11 (annexin A11)
- DES (desmin)
- NPC1L1 (NPC1 like intracellular cholesterol transporter 1)
- TRAT1 (T cell receptor associated transmembrane adaptor 1)
- CDKL3 (cyclin dependent kinase like 3)
- MAPK6 (mitogen-activated protein kinase 6)
- PHC1 (polyhomeotic homolog 1)
- CALCB (calcitonin related polypeptide beta)
- ZNF337 (zinc finger protein 337)
- PDK1 (pyruvate dehydrogenase kinase 1)
- MAP1B (microtubule associated protein 1B)
- MAPK14 (mitogen-activated protein kinase 14)
- ANXA1 (annexin A1)
- ANXA7 (annexin A7)
- LTBP3 (latent transforming growth factor beta binding protein 3)
- ANXA3 (annexin A3)
- ANXA4 (annexin A4)
- RUNDC3B (RUN domain containing 3B)
- LTBP2 (latent transforming growth factor beta binding protein 2)
- MRGPRX4 (MAS related GPR family member X4)
- SYNRG (synergin gamma)
- RGR (retinal G protein coupled receptor)
- MAPK1 (mitogen-activated protein kinase 1)
- MAPK7 (mitogen-activated protein kinase 7)
- PPP2R1A (protein phosphatase 2 scaffold subunit Aalpha)
- ASCL2 (achaete-scute family bHLH transcription factor 2)
- AREL1 (apoptosis resistant E3 ubiquitin protein ligase 1)
- POLD1 (DNA polymerase delta 1, catalytic subunit)
- MLH3 (mutL homolog 3)
- TCEAL6 (transcription elongation factor A like 6)
- RPS6 (ribosomal protein S6)
- AKT2 (AKT serine/threonine kinase 2)
- MAPK13 (mitogen-activated protein kinase 13)
- CSNK1A1L (casein kinase 1 alpha 1 like)
- ZNF710 (zinc finger protein 710)
- SNCAIP (synuclein alpha interacting protein)
- LMNB2 (lamin B2)
- PRDM6 (PR/SET domain 6)
- LMNB1 (lamin B1)
- DNMT1 (DNA methyltransferase 1)
- EIF2B2 (eukaryotic translation initiation factor 2B subunit beta)
- CSNK2A3 (casein kinase 2 alpha 3)
- COPB2 (coat protein complex I subunit beta 2)
- TRIM62 (tripartite motif containing 62)
- MFHAS1 (multifunctional ROCO family signaling regulator 1)
- ELP2 (elongator acetyltransferase complex subunit 2)
- TM6SF2 (transmembrane 6 superfamily member 2)
- KCTD12 (potassium channel tetramerization domain containing 12)
- PGAP1 (post-GPI attachment to proteins inositol deacylase 1)
- ANXA8L1 (annexin A8 like 1)
- ANXA8 (annexin A8)
- MAPK4 (mitogen-activated protein kinase 4)
- SNX29 (sorting nexin 29)
- PRKRIP1 (PRKR interacting protein 1)
- SNRPN (small nuclear ribonucleoprotein polypeptide N)
- TRAPPC5 (trafficking protein particle complex subunit 5)
- ZNF541 (zinc finger protein 541)
- ANXA9 (annexin A9)
- MYCL (MYCL proto-oncogene, bHLH transcription factor)
- REEP1 (receptor accessory protein 1)
- GJB2 (gap junction protein beta 2)
- BMPR1B (bone morphogenetic protein receptor type 1B)
- SMARCE1 (SWI/SNF related BAF chromatin remodeling complex subunit E1)
- ZNF524 (zinc finger protein 524)
